GO0004383 guanylate cyclase activity
Homo sapiens, miEAA, miRWalk GO mature

microRNAs (4):
- hsa-miR-320a-3p
- hsa-miR-335-5p
- hsa-miR-186-5p
- hsa-miR-124-3p
